myeloid leukocyte differentiation
Danio rerio, FishEnrichr library Phenotype GeneRIF

Set type: genes linked to the term through PubMed papers that mention both

Genes (12):
etsrp pak4 cebpa med12 spi1b myd88 gata1a irf8 runx1 mpx flt3 il1b
